# TRAPP complex

Organism: Gallus gallus
Source: Gene Ontology annotations
Aspect: cellular component
Evidence codes: IBA biological aspect of ancestor; IEA electronic annotation

A large complex that acts as a tethering factor involved in transporting vesicles from the ER through the Golgi to the plasma membrane. A TRAPP (transport protein particle) complex has a core set of proteins which are joined by specific subunits depending on the cellular component where a given TRAPP complex is active.

Genes annotated directly (4):
- TRAPPC12 (trafficking protein particle complex 12): part of, IBA; IEA
- TRAPPC3 (trafficking protein particle complex 3): part of, IEA; IBA
- TRAPPC3L (trafficking protein particle complex 3 like): part of, IEA; IBA
- TRAPPC4 (trafficking protein particle complex 4): part of, IEA; IBA

Genes annotated directly: part of, IEA (5):
- TRAPPC10 (trafficking protein particle complex 10)
- TRAPPC11 (trafficking protein particle complex 11)
- TRAPPC2L (trafficking protein particle complex 2 like)
- TRAPPC5 (trafficking protein particle complex 5)
- TRAPPC8 (trafficking protein particle complex 8)

Further genes annotated to more specific terms (2):
TRAPPC13, TRAPPC2

Identifier: GO:0030008
Synonyms: transport protein particle; transport protein particle complex
Parent terms: is a vesicle tethering complex; is a intracellular protein-containing complex
Child terms with annotated genes: TRAPPI protein complex (1); TRAPPII protein complex (4); TRAPPIII protein complex (3)
